Set: G46665ZP
Species: Homo sapiens
Database: Enrichr library GlyGen Glycosylated Proteins 2022
Set type: proteins carrying a glycan
Resource: https://www.glygen.org/

Genes (9):
- CD59 (CD59 molecule (CD59 blood group))
- KNG1 (kininogen 1)
- PLAT (plasminogen activator, tissue type)
- PLAU (plasminogen activator, urokinase)
- PTGDS (prostaglandin D2 synthase)
- SERPINA3 (serpin family A member 3)
- UMOD (uromodulin)
- WFDC2 (WAP four-disulfide core domain 2)
- YIPF3 (Yip1 domain family member 3)
